# PMC6824249-supp Mcs.A004580 Supplemental Tables.docx-0-ACVR1B ACVR1B

Organism: Homo sapiens
Source: Enrichr library Rummagene kinases
Set type: gene sets mined from supplementary tables of open-access papers
Resource: https://rummagene.com/

Genes (61):
- PTPN1 (protein tyrosine phosphatase non-receptor type 1)
- NCOR1 (nuclear receptor corepressor 1)
- MTOR (mechanistic target of rapamycin kinase)
- FOXA1 (forkhead box A1)
- PMS1 (PMS1 homolog 1, mismatch repair system component)
- HSP90AB1 (heat shock protein 90 alpha family class B member 1)
- SNCAIP (synuclein alpha interacting protein)
- CTCF (CCCTC-binding factor)
- FYN (FYN proto-oncogene, Src family tyrosine kinase)
- TCF7L2 (transcription factor 7 like 2)
- NKX2-1 (NK2 homeobox 1)
- RHEB (Ras homolog, mTORC1 binding)
- BRCA2 (BRCA2 DNA repair associated)
- IL7R (interleukin 7 receptor)
- CCND3 (cyclin D3)
- EPOR (erythropoietin receptor)
- CDH1 (cadherin 1)
- PAK3 (p21 (RAC1) activated kinase 3)
- SPEN (spen family transcriptional repressor)
- TRAF7 (TNF receptor associated factor 7)
- ERRFI1 (ERBB receptor feedback inhibitor 1)
- MLH1 (mutL homolog 1)
- GRM3 (glutamate metabotropic receptor 3)
- ATM (ATM serine/threonine kinase)
- GNA11 (G protein subunit alpha 11)
- CALR (calreticulin)
- FGF19 (fibroblast growth factor 19)
- DIS3 (DIS3 exosome endoribonuclease and 3'-5' exoribonuclease)
- CDKN2A (cyclin dependent kinase inhibitor 2A)
- PHOX2B (paired like homeobox 2B)
- AXL (AXL receptor tyrosine kinase)
- ARID1B (AT-rich interaction domain 1B)
- RAD21 (RAD21 cohesin complex component)
- PBRM1 (polybromo 1)
- COL2A1 (collagen type II alpha 1 chain)
- IGF2 (insulin like growth factor 2)
- EP300 (EP300 lysine acetyltransferase)
- HGF (hepatocyte growth factor)
- DYNC1I1 (dynein cytoplasmic 1 intermediate chain 1)
- SH2B3 (SH2B adaptor protein 3)
- SRC (SRC proto-oncogene, non-receptor tyrosine kinase)
- FANCG (FA complementation group G)
- KMT2D (lysine methyltransferase 2D)
- MED12 (mediator complex subunit 12)
- BCL2L2 (BCL2 like 2)
- HSP90AB3P (heat shock protein 90 alpha family class B member 3, pseudogene)
- ZNF703 (zinc finger protein 703)
- MYD88 (MYD88 innate immune signal transduction adaptor)
- DCC (DCC netrin 1 receptor)
- MAP3K5 (mitogen-activated protein kinase kinase kinase 5)
- CHD5 (chromodomain helicase DNA binding protein 5)
- TSLP (thymic stromal lymphopoietin)
- PPP2R1A (protein phosphatase 2 scaffold subunit Aalpha)
- SMAD4 (SMAD family member 4)
- STK11 (serine/threonine kinase 11)
- APC (APC regulator of Wnt signaling pathway)
- RASA1 (RAS p21 protein activator 1)
- VHL (von Hippel-Lindau tumor suppressor)
- EZH1 (enhancer of zeste 1 polycomb repressive complex 2 subunit)
- YAP1 (Yes1 associated transcriptional regulator)
- KDR (kinase insert domain receptor)

Study: PMC6824249
